Disease: sagittal sinus thrombosis
Species: Homo sapiens
Database: Rat Genome Database disease ontology annotations
Description: Formation or presence of a blood clot (THROMBUS) in the SUPERIOR SAGITTAL SINUS or the inferior sagittal sinus. Sagittal sinus thrombosis can result from infections, hematological disorders, CRANIOCEREBRAL TRAUMA; and NEUROSURGICAL PROCEDURES. Clinical features are primarily related to the increased intracranial pressure causing HEADACHE; NAUSEA; and VOMITING. Severe cases can evolve to SEIZURES or COMA.
Identifier: DOID:3576
Synonyms: sagittal sinus septic phlebitis; sagittal sinus thrombophlebitis; thrombosis of superior longitudinal sinus; thrombosis of superior sagittal sinus
Parent terms: is a intracranial sinus thrombosis
Evidence codes: EXP inferred from experiment

Genes annotated directly (3):
- PROS1 (protein S): EXP from CTD PMID:18382986
- PLAU (plasminogen activator, urokinase): EXP from CTD PMID:10668740
- F5 (coagulation factor V): EXP from CTD PMID:18382986
